PMC2872667__F4
Homo sapiens, Harmonizome dataset PFOCR Pathway Figure Associations 2023

Skeletal Site-Related Variation in Human Trabecular Bone Transcriptome and Signaling (Pathway Figure Optical Character Recognition, )

Study: PMC2872667
Link: https://pfocr.wikipathways.org/figures/PMC2872667__F4.html
Set type: pathway

Genes (15):
- CLU (clusterin)
- CYTL1 (cytokine like 1)
- DCN (decorin)
- EGR1 (early growth response 1)
- HSPG2 (heparan sulfate proteoglycan 2)
- IGFBP3 (insulin like growth factor binding protein 3)
- MET (MET proto-oncogene, receptor tyrosine kinase)
- MMP2 (matrix metallopeptidase 2)
- PLN (phospholamban)
- POSTN (periostin)
- PTN (pleiotrophin)
- PTPRK (protein tyrosine phosphatase receptor type K)
- SOX9 (SRY-box transcription factor 9)
- SPARC (secreted protein acidic and cysteine rich)
- TIMP3 (TIMP metallopeptidase inhibitor 3)
